Set: abcb6
Organism: Homo sapiens
Source: Harmonizome dataset GeneRIF Biological Term Annotations
Set type: biological term
Association: gene-biological term associations from literature-supported statements describing functions of genes
Measurement: association by literature curation
ATP-binding cassette, sub-family B (MDR/TAP), member 6 (Langereis blood group). The membrane-associated protein encoded by this gene is a member of the superfamily of ATP-binding cassette (ABC) transporters. ABC proteins transport various molecules across extra- and intra-cellular membranes. ABC genes are divided into seven distinct subfamilies (ABC1, MDR/TAP, MRP, ALD, OABP, GCN20, White). This protein is a member of the MDR/TAP subfamily. Members of the MDR/TAP subfamily are involved in multidrug resistance as well as antigen presentation. This half-transporter likely plays a role in mitochondrial function. Localized to 2q26, this gene is considered a candidate gene for lethal neonatal metabolic syndrome, a disorder of mitochondrial function. [provided by RefSeq, Jul 2008] (NCBI Entrez Gene Database, 10058)

Genes (5):
AHR, ABCC8, ABCB6, ABCG2, ABCG1
